Organism: Rattus norvegicus
Source: miEAA, miRWalk GO mature

microRNAs (1):
rno-miR-132-3p

microRNA set: GO0035067 negative regulation of histone acetylation
